Organism: Homo sapiens
Source: Harmonizome dataset PFOCR Pathway Figure Associations 2024
Set type: pathway
Association: protein-pathway associations extracted from figures in published literature
Measurement: association by literature curation

Genes (11):
TNF IL10RA LEP BCL2L1 NFKBIA IL6 SOD2 IL10 TLR4 CCND1 CCND2

Gene list: PMC2819165__F2
Genetic Susceptibility to Lymphoma (Pathway Figure Optical Character Recognition, )
Study: PMC2819165
Link: https://pfocr.wikipathways.org/figures/PMC2819165__F2.html
